# endoplasmic reticulum-endosome membrane contact site

Organism: Mus musculus
Source: miEAA, miRPathDB GO Cellular component mature

microRNAs (2):
- mmu-miR-1897-5p
- mmu-miR-378b
